microRNA set: Regulation of Stem Cell
Species: Homo sapiens
Database: miEAA, TAM Function precursor

microRNAs (78):
- hsa-let-7g
- hsa-mir-106a
- hsa-mir-106b
- hsa-mir-10a
- hsa-mir-122
- hsa-mir-124-1
- hsa-mir-124-2
- hsa-mir-124-3
- hsa-mir-125a
- hsa-mir-125b-1
- hsa-mir-125b-2
- hsa-mir-126
- hsa-mir-128-1
- hsa-mir-128-2
- hsa-mir-132
- hsa-mir-133a-1
- hsa-mir-133a-2
- hsa-mir-133b
- hsa-mir-134
- hsa-mir-135b
- hsa-mir-137
- hsa-mir-141
- hsa-mir-142
- hsa-mir-143
- hsa-mir-144
- hsa-mir-145
- hsa-mir-146a
- hsa-mir-148a
- hsa-mir-155
- hsa-mir-15b
- hsa-mir-17
- hsa-mir-181a-1
- hsa-mir-181a-2
- hsa-mir-182
- hsa-mir-192
- hsa-mir-195
- hsa-mir-199a-1
- hsa-mir-199a-2
- hsa-mir-199b
- hsa-mir-200a
- hsa-mir-200b
- hsa-mir-200c
- hsa-mir-203a
- hsa-mir-203b
- hsa-mir-205
- hsa-mir-20a
- hsa-mir-21
- hsa-mir-210
- hsa-mir-214
- hsa-mir-221
- hsa-mir-222
- hsa-mir-223
- hsa-mir-24-1
- hsa-mir-24-2
- hsa-mir-25
- hsa-mir-26b
- hsa-mir-27a
- hsa-mir-296
- hsa-mir-302a
- hsa-mir-302b
- hsa-mir-302c
- hsa-mir-302d
- hsa-mir-323a
- hsa-mir-323b
- hsa-mir-34a
- hsa-mir-367
- hsa-mir-369
- hsa-mir-371a
- hsa-mir-371b
- hsa-mir-372
- hsa-mir-373
- hsa-mir-429
- hsa-mir-451a
- hsa-mir-451b
- hsa-mir-9-1
- hsa-mir-9-2
- hsa-mir-9-3
- hsa-mir-93
